# Vps55/Vps68 complex

Organism: Macaca mulatta
Source: Gene Ontology annotations
Aspect: cellular component
Evidence codes: IBA biological aspect of ancestor

A membrane-associated protein complex that is required for a late stage of endosomal transport. In budding yeast, this complex consists of Vps55p and Vps68p proteins.

Genes annotated directly (3):
- TMEM50B (transmembrane protein 50B): part of, IBA
- TMEM50A (transmembrane protein 50A): part of, IBA
- LEPROTL1 (leptin receptor overlapping transcript like 1): part of, IBA

Identifier: GO:0034424
Parent terms: is a membrane protein complex; part of endosome membrane
